# Human adenovirus 28 hypothetical protein 3 (gene: E4)

Organism: Homo sapiens
Source: Enrichr library Virus-Host PPI P-HIPSTer 2020
Set type: human proteins that interact, or are predicted to interact, with a virus or viral protein
Resource: http://phipster.org/

Genes (16):
APP, B2M, CD8A, CTNNB1, EGFR, ELAVL1, ESR1, FN1, GRB2, PFAS, SRC, STAT1, STAT3, SUMO2, TP53, VCAM1
